retinitis pigmentosa 67
Drosophila melanogaster, Alliance of Genome Resources disease annotations

A retinitis pigmentosa that has material basis in mutation in the NEK2 gene on chromosome 1q32.

Identifier: DOID:0110359
Synonyms: NEK2-RELATED CONDITION; RP67
Parent terms: is a retinitis pigmentosa
Evidence codes: IEA electronic annotation

Associated genes (1):
- Nek2 (Nek2): implicated via orthology, IEA based on NEK2 (Hsa)
